microRNA set: NONMMUG005021
Species: Mus musculus
Database: miEAA, NPInter precursor

microRNAs (3):
mmu-mir-27a, mmu-mir-200b, mmu-mir-27b
